microRNA set: Fam216b
Species: Mus musculus
Database: miEAA, miRTarBase mature

microRNAs (1):
mmu-miR-541-5p
